# TG-101348

Organism: Homo sapiens
Source: DSigDB
Evidence: kinase inhibitor profiling, Kinome Scan panel

Targets (134):
- RET (ret proto-oncogene): Kd 130.0 nM; Kd 81.0 nM; Kd 71.0 nM; Kd 150.0 nM
- DCLK1 (doublecortin like kinase 1): Kd 190.0 nM
- SRPK3 (SRSF protein kinase 3): Kd 170.0 nM
- COQ8B (coenzyme Q8B): Kd 300.0 nM
- MAPK8 (mitogen-activated protein kinase 8): Kd 260.0 nM
- GAK (cyclin G associated kinase): Kd 1.1 nM
- SRPK1 (SRSF protein kinase 1): Kd 160.0 nM
- TYK2 (tyrosine kinase 2): Kd 450.0 nM; Kd 21.0 nM
- TBK1 (TANK binding kinase 1): Kd 92.0 nM
- JAK3 (Janus kinase 3): Kd 74.0 nM
- CDK17 (cyclin dependent kinase 17): Kd 350.0 nM
- STK17A (serine/threonine kinase 17a): Kd 610.0 nM
- FGR (FGR proto-oncogene, Src family tyrosine kinase): Kd 82.0 nM
- MAPK15 (mitogen-activated protein kinase 15): Kd 510.0 nM
- PHKG1 (phosphorylase kinase catalytic subunit gamma 1): Kd 330.0 nM
- FGFR1 (fibroblast growth factor receptor 1): Kd 280.0 nM
- TIE1 (tyrosine kinase with immunoglobulin like and EGF like domains 1): Kd 700.0 nM
- RPS6KA6 (ribosomal protein S6 kinase A6): Kd 360.0 nM
- ULK2 (unc-51 like autophagy activating kinase 2): Kd 79.0 nM
- NUAK1 (NUAK family kinase 1): Kd 34.0 nM
- CAMK2A (calcium/calmodulin dependent protein kinase II alpha): Kd 300.0 nM
- EIF2AK1 (eukaryotic translation initiation factor 2 alpha kinase 1): Kd 1000.0 nM
- LIMK1 (LIM domain kinase 1): Kd 940.0 nM
- ABL1 (ABL proto-oncogene 1, non-receptor tyrosine kinase): Kd 61.0 nM; Kd 110.0 nM; Kd 240.0 nM; Kd 45.0 nM
- MUSK (muscle associated receptor tyrosine kinase): Kd 800.0 nM
- MYLK4 (myosin light chain kinase family member 4): Kd 130.0 nM
- RPS6KA1 (ribosomal protein S6 kinase A1): Kd 420.0 nM
- FYN (FYN proto-oncogene, Src family tyrosine kinase): Kd 38.0 nM
- NEK3 (NIMA related kinase 3): Kd 640.0 nM
- NEK5 (NIMA related kinase 5): Kd 570.0 nM
- LCK (LCK proto-oncogene, Src family tyrosine kinase): Kd 72.0 nM
- SBK1 (SH3 domain binding kinase 1): Kd 790.0 nM
- GRK4 (G protein-coupled receptor kinase 4): Kd 170.0 nM
- PRP4K (pre-mRNA processing factor kinase PRP4K): Kd 390.0 nM
- LYN (LYN proto-oncogene, Src family tyrosine kinase): Kd 500.0 nM
- MAP2K5 (mitogen-activated protein kinase kinase 5): Kd 360.0 nM
- CDK4 (cyclin dependent kinase 4): Kd 870.0 nM
- SLK (STE20 like kinase): Kd 680.0 nM
- PTK2 (protein tyrosine kinase 2): Kd 42.0 nM
- DAPK1 (death associated protein kinase 1): Kd 16.0 nM
- ALK (ALK receptor tyrosine kinase): Kd 650.0 nM
- SRC (SRC proto-oncogene, non-receptor tyrosine kinase): Kd 75.0 nM
- BTK (Bruton tyrosine kinase): Kd 850.0 nM
- TNK2 (tyrosine kinase non receptor 2): Kd 64.0 nM
- NEK6 (NIMA related kinase 6): Kd 120.0 nM
- CSNK2A1 (casein kinase 2 alpha 1): Kd 920.0 nM
- BMP2K (BMP2 inducible kinase): Kd 32.0 nM
- AURKC (aurora kinase C): Kd 350.0 nM
- CAMK2D (calcium/calmodulin dependent protein kinase II delta): Kd 590.0 nM
- DDR2 (discoidin domain receptor tyrosine kinase 2): Kd 950.0 nM
- KIT (KIT proto-oncogene, receptor tyrosine kinase): Kd 130.0 nM; Kd 120.0 nM; Kd 160.0 nM; Kd 46.0 nM
- HIPK2 (homeodomain interacting protein kinase 2): Kd 1000.0 nM
- PTK2B (protein tyrosine kinase 2 beta): Kd 220.0 nM
- MARK1 (microtubule affinity regulating kinase 1): Kd 700.0 nM
- MAPK9 (mitogen-activated protein kinase 9): Kd 240.0 nM
- FGFR2 (fibroblast growth factor receptor 2): Kd 470.0 nM
- NEK9 (NIMA related kinase 9): Kd 150.0 nM
- MYLK (myosin light chain kinase): Kd 520.0 nM
- CAMK1D (calcium/calmodulin dependent protein kinase ID): Kd 460.0 nM
- FGFR3 (fibroblast growth factor receptor 3): Kd 360.0 nM; Kd 760.0 nM
- ABL2 (ABL proto-oncogene 2, non-receptor tyrosine kinase): Kd 570.0 nM
- FLT3 (fms related receptor tyrosine kinase 3): Kd 13.0 nM; Kd 16.0 nM; Kd 29.0 nM; Kd 20.0 nM
- RIOK3 (RIO kinase 3): Kd 91.0 nM
- ROS1 (ROS proto-oncogene 1, receptor tyrosine kinase): Kd 600.0 nM
- INSR (insulin receptor): Kd 850.0 nM
- SIK2 (salt inducible kinase 2): Kd 98.0 nM
- STK33 (serine/threonine kinase 33): Kd 220.0 nM
- STK17B (serine/threonine kinase 17b): Kd 45.0 nM
- LRRK2 (leucine rich repeat kinase 2): Kd 870.0 nM; Kd 1000.0 nM
- MARK3 (microtubule affinity regulating kinase 3): Kd 300.0 nM
- CDK7 (cyclin dependent kinase 7): Kd 120.0 nM
- JAK2 (Janus kinase 2): Kd 1.1 nM
- EGFR (epidermal growth factor receptor): Kd 570.0 nM; Kd 580.0 nM
- STK11 (serine/threonine kinase 11): Kd 310.0 nM
- STK36 (serine/threonine kinase 36): Kd 870.0 nM
- SIK1 (salt inducible kinase 1): Kd 39.0 nM
- ULK1 (unc-51 like autophagy activating kinase 1): Kd 270.0 nM
- FES (FES proto-oncogene, tyrosine kinase): Kd 530.0 nM
- MAP3K13 (mitogen-activated protein kinase kinase kinase 13): Kd 590.0 nM
- EPHA1 (EPH receptor A1): Kd 730.0 nM
- DAPK3 (death associated protein kinase 3): Kd 1.2 nM
- JAK1 (Janus kinase 1): Kd 18.0 nM
- DMPK (DM1 protein kinase): Kd 1000.0 nM
- IKBKE (inhibitor of nuclear factor kappa B kinase subunit epsilon): Kd 360.0 nM
- TAOK2 (TAO kinase 2): Kd 760.0 nM
- MAP3K19 (mitogen-activated protein kinase kinase kinase 19): Kd 19.0 nM
- RIOK1 (RIO kinase 1): Kd 100.0 nM
- BLK (BLK proto-oncogene, Src family tyrosine kinase): Kd 650.0 nM
- DAPK2 (death associated protein kinase 2): Kd 29.0 nM
- PIP5K1A (phosphatidylinositol-4-phosphate 5-kinase type 1 alpha): Kd 66.0 nM
- MKNK2 (MAPK interacting serine/threonine kinase 2): Kd 380.0 nM
- MAPK7 (mitogen-activated protein kinase 7): Kd 66.0 nM
- DCLK2 (doublecortin like kinase 2): Kd 870.0 nM
- NEK7 (NIMA related kinase 7): Kd 160.0 nM
- PLK4 (polo like kinase 4): Kd 96.0 nM
- PLK1 (polo like kinase 1): Kd 280.0 nM
- ITK (IL2 inducible T cell kinase): Kd 490.0 nM
- IRAK3 (interleukin 1 receptor associated kinase 3): Kd 120.0 nM
- FRK (fyn related Src family tyrosine kinase): Kd 200.0 nM
- MAP3K2 (mitogen-activated protein kinase kinase kinase 2): Kd 580.0 nM
- YES1 (YES proto-oncogene 1, Src family tyrosine kinase): Kd 120.0 nM
- DCLK3 (doublecortin like kinase 3): Kd 13.0 nM
- AURKB (aurora kinase B): Kd 490.0 nM
- CSNK2A2 (casein kinase 2 alpha 2): Kd 120.0 nM
- AXL (AXL receptor tyrosine kinase): Kd 160.0 nM
- TNK1 (tyrosine kinase non receptor 1): Kd 360.0 nM
- NUAK2 (NUAK family kinase 2): Kd 49.0 nM
- HIPK1 (homeodomain interacting protein kinase 1): Kd 860.0 nM
- STK16 (serine/threonine kinase 16): Kd 6.6 nM
- RPS6KA4 (ribosomal protein S6 kinase A4): Kd 140.0 nM
- MARK4 (microtubule affinity regulating kinase 4): Kd 970.0 nM
- TTK (TTK protein kinase): Kd 450.0 nM
- WEE1 (WEE1 G2 checkpoint kinase): Kd 390.0 nM
- SNRK (SNF related kinase): Kd 230.0 nM
- ULK3 (unc-51 like kinase 3): Kd 290.0 nM
- MAPK10 (mitogen-activated protein kinase 10): Kd 200.0 nM
- CIT (citron rho-interacting serine/threonine kinase): Kd 140.0 nM
- CAMK2G (calcium/calmodulin dependent protein kinase II gamma): Kd 540.0 nM
- MAP3K20 (mitogen-activated protein kinase kinase kinase 20): Kd 650.0 nM
- EIF2AK4 (eukaryotic translation initiation factor 2 alpha kinase 4): Kd 100.0 nM
- AAK1 (AP2 associated kinase 1): Kd 35.0 nM
- EPHB6 (EPH receptor B6): Kd 300.0 nM
- ACVR1 (activin A receptor type 1): Kd 150.0 nM
- SRPK2 (SRSF protein kinase 2): Kd 100.0 nM
- BMPR1B (bone morphogenetic protein receptor type 1B): Kd 410.0 nM
- CHUK (component of inhibitor of nuclear factor kappa B kinase complex): Kd 830.0 nM
- IRAK1 (interleukin 1 receptor associated kinase 1): Kd 220.0 nM
- PDGFRB (platelet derived growth factor receptor beta): Kd 45.0 nM
- MERTK (MER proto-oncogene, tyrosine kinase): Kd 820.0 nM
- NTRK1 (neurotrophic receptor tyrosine kinase 1): Kd 840.0 nM
- PIP4K2B (phosphatidylinositol-5-phosphate 4-kinase type 2 beta): Kd 160.0 nM
- IKBKB (inhibitor of nuclear factor kappa B kinase subunit beta): Kd 360.0 nM
- CSF1R (colony stimulating factor 1 receptor): Kd 620.0 nM
- HIPK4 (homeodomain interacting protein kinase 4): Kd 220.0 nM
